# negative regulation of cAMP/PKA signal transduction

Organism: Aspergillus nidulans FGSC A4
Source: Gene Ontology annotations
Aspect: biological process
Evidence codes: IBA biological aspect of ancestor

Any process that stops, prevents or reduces the frequency, rate or extent of cAMP/PKA signal transduction.

Genes annotated directly (2):
- pdeA (3',5'-cyclic-nucleotide phosphodiesterase PDE1): involved in, IBA
- pdeB (3',5'-cyclic-nucleotide phosphodiesterase PDE2): involved in, IBA

Identifier: GO:0141162
Synonyms: negative regulation of cAMP/PKA signaling
Parent terms: is a regulation of cAMP/PKA signal transduction; is a negative regulation of intracellular signal transduction
Regulates: negatively regulates cAMP/PKA signal transduction
